# neurodegeneration with brain iron accumulation 5

Organism: Rattus norvegicus
Source: Rat Genome Database disease ontology annotations
Evidence codes: ISO sequence orthology; ISS sequence or structural similarity

A neurodegeneration with brain iron accumulation that has material basis in X-linked dominant inheritance of mutation in the WDR45 gene on chromosome Xp11.23.

Genes annotated directly (1):
- Wdr45 (WD repeat domain 45): ISO from OMIM; ISO from ClinVar PMID:16199547; ISS from MouseDO

Identifier: DOID:0110739
Synonyms: BETA-PROPELLER PROTEIN-ASSOCIATED NEURODEGENERATION; BPAN; NBIA5; SENDA; STATIC ENCEPHALOPATHY OF CHILDHOOD WITH NEURODEGENERATION IN ADULTHOOD
Parent terms: is a X-linked dominant disease; is a neurodegeneration with brain iron accumulation
